Organism: Homo sapiens
Source: Enrichr library Enrichr Users Contributed Lists 2020
Set type: gene lists contributed by users
Resource: https://maayanlab.cloud/Enrichr

Genes (75):
- UNC45B (unc-45 myosin chaperone B)
- OAS2 (2'-5'-oligoadenylate synthetase 2)
- DISP2 (dispatched RND transporter family member 2)
- SLC35E4 (solute carrier family 35 member E4)
- HTR2A (5-hydroxytryptamine receptor 2A)
- NUP210 (nucleoporin 210)
- ARRDC4 (arrestin domain containing 4)
- IFIT1 (interferon induced protein with tetratricopeptide repeats 1)
- ZFP36L1 (ZFP36 like 1 zinc finger CCCH-type)
- RNF213 (ring finger protein 213)
- MINK1 (misshapen like kinase 1)
- PLLP (plasmolipin)
- P2RY2 (purinergic receptor P2Y2)
- GBP7 (guanylate binding protein 7)
- LYVE1 (lymphatic vessel endothelial hyaluronan receptor 1)
- LOXL4 (lysyl oxidase like 4)
- ADAMTS14 (ADAM metallopeptidase with thrombospondin type 1 motif 14)
- TRIL (TLR4 interactor with leucine rich repeats)
- BRIP1 (BRCA1 interacting DNA helicase 1)
- ANGPT2 (angiopoietin 2)
- GBP4 (guanylate binding protein 4)
- CDC42EP2 (CDC42 effector protein 2)
- STAT2 (signal transducer and activator of transcription 2)
- GUK1 (guanylate kinase 1)
- NLRC5 (NLR family CARD domain containing 5)
- FHL1 (four and a half LIM domains 1)
- GLB1L2 (galactosidase beta 1 like 2)
- BMP4 (bone morphogenetic protein 4)
- MAP2K6 (mitogen-activated protein kinase kinase 6)
- POLA2 (DNA polymerase alpha 2, accessory subunit)
- KIF13A (kinesin family member 13A)
- FMNL2 (formin like 2)
- HERC6 (HECT and RLD domain containing E3 ubiquitin protein ligase family member 6)
- IL6ST (interleukin 6 cytokine family signal transducer)
- THBS1 (thrombospondin 1)
- TTC28 (tetratricopeptide repeat domain 28)
- RTP4 (receptor transporter protein 4)
- PLXNC1 (plexin C1)
- NF1 (neurofibromin 1)
- PARP10 (poly(ADP-ribose) polymerase family member 10)
- RGS4 (regulator of G protein signaling 4)
- PDE2A (phosphodiesterase 2A)
- FAM117B (family with sequence similarity 117 member B)
- ZNFX1 (zinc finger NFX1-type containing 1)
- SLC6A6 (solute carrier family 6 member 6)
- ESM1 (endothelial cell specific molecule 1)
- PPT1 (palmitoyl-protein thioesterase 1)
- SLC43A3 (solute carrier family 43 member 3)
- LTBP1 (latent transforming growth factor beta binding protein 1)
- RIN2 (Ras and Rab interactor 2)
- NETO2 (neuropilin and tolloid like 2)
- FKBP5 (FKBP prolyl isomerase 5)
- ANKRD6 (ankyrin repeat domain 6)
- EDN1 (endothelin 1)
- DNAH8 (dynein axonemal heavy chain 8)
- IFI44 (interferon induced protein 44)
- IFIT1B (interferon induced protein with tetratricopeptide repeats 1B)
- DUSP16 (dual specificity phosphatase 16)
- PRDM8 (PR/SET domain 8)
- GLB1L3 (galactosidase beta 1 like 3)
- HECW2 (HECT, C2 and WW domain containing E3 ubiquitin protein ligase 2)
- TCN2 (transcobalamin 2)
- NRROS (negative regulator of reactive oxygen species)
- STAT1 (signal transducer and activator of transcription 1)
- DEPTOR (DEP domain containing MTOR interacting protein)
- BCL2L1 (BCL2 like 1)
- CXCL12 (C-X-C motif chemokine ligand 12)
- A4GALT (alpha 1,4-galactosyltransferase (P1PK blood group))
- SLFN5 (schlafen family member 5)
- CXCR4 (C-X-C motif chemokine receptor 4)
- NTRK2 (neurotrophic receptor tyrosine kinase 2)
- PER2 (period circadian regulator 2)
- PTGES (prostaglandin E synthase)
- PARP11 (poly(ADP-ribose) polymerase family member 11)
- SPSB1 (splA/ryanodine receptor domain and SOCS box containing 1)

Gene list: Heart cells
